Organism: Homo sapiens
Source: Harmonizome dataset GeneRIF Biological Term Annotations
Set type: biological term
Association: gene-biological term associations from literature-supported statements describing functions of genes
Measurement: association by literature curation

Genes (26):
KCNH2 PIAS1 SPTA1 BANP TP63 IKBKG TRPM8 BCHE CUL9 RCHY1 TNPO3 TP53 RAPH1 SAMHD1 CTBP1 VASP S100A4 SPTBN1 RBPJ CUL7 CASP6 KCNA3 S100B MYBBP1A KCTD7
PTEN

Gene set: tetramerization
